Set: Anterior cingulate area, ventral part, layer 5
Species: Mus musculus (genes given as human orthologs)
Database: Harmonizome dataset Allen Brain Atlas Adult Mouse Brain Tissue Gene Expression Profiles
Set type: tissue
Association: gene-tissue associations by differential expression of gene across tissues
Measurement: gene expression by in situ hybridization

High expression (577):
FCER1A DEDD NCKAP1 FER SGTB USPL1 ZSWIM4 HIVEP1 MBIP USF1 YBX2 ART3 WDR54 NMRK2 CYP17A1 TBC1D24 NLRP12 PPME1 VPS4B CHSY3 CDKL3 ST6GAL2 SRPX PCNX2 CDON
SIRT1 ATP6V0C FTH1 OR4E2 GNG12 CYB5R4 PPARA NXT1 CDH11 DIP2B FAR1 CFAP77 PAK1IP1 SULF2 RNF14 EEF1D PHF5A MARS2 MALL ALX4 CFAP251 ATP6V0E2 CORT METTL1 AGBL3
EPHB6 ATP6V0D1 VAMP3 LOC100506944 TFR2 NARS2 ABHD17A MAPK8 DARS2 PHF24 RNF186 DKK3 RGS9BP TOX STMN1 XDH R3HDML SREBF2 GZF1 PNLIPRP2 BRD1 CEL PFKP TMEM52B COL12A1
HCFC2 HIP1R INTS12 NCOA3 POLL SIRPB1 WDR48 TRIM32 NOS3 NT5C KLHL12 MKRN3 SDK2 VPS29 GPR146 LRP2 SYNGR1 LDB2 LDHA TMEM200A CPT1B ARPC3 PER3 UBE2K CREG2
NUDT16 ANKRD39 TUBGCP2 HK1 SLC39A10 KLHDC3 IMP4 PRDM15 PI4KA DENND4C ALDOA DAPK3 RMDN1 TRAK2 FARP1 GRM3 ELP5 TMEM74 LRCOL1 MECP2 PPP1R18 BSDC1 B3GALT1 PNPLA5 KLHL21
PMEPA1 KCNIP3 POLR2F FBXO11 MAN1C1 COPS7A RAB26 ANG VHL ROCK2 POLR2H SLC15A4 TMEM202 GBA2 PLPP7 ARMC2 SHISA5 PPID RNF144A BTN2A2 MPZL3 AMHR2 PRICKLE1 CHN1 CSE1L
DENND1A TBC1D25 CDIPT DOC2A SPRED2 PGBDF LRATD2 LY9 FGF17 CCDC124 NOPCHAP1 VAMP5 PHKA2 SYF2 ST3GAL5 TBK1 PIANP FMN2 SH2D6 SPATA31G1 PPP6C PSMC2 NDUFB9 MMP7 SLC35F4
ZNF365 WDR45 SPRED1 IL11RA PTGS1 DYNLL1 TCEANC2 NEK6 LRRC41 GPATCH2L ZNF205 CDK13 LTK ARAP2 RNPEP PSME4 MYL4 TRIM21 TMEM63C EVI5 INTS15 PDPK1 IGSF21 WDR1 ZBTB37
COG3 CTC1 SFT2D1 RPL27 MRPL41 GCFC2 RIBC2 VIPR1 MRPL38 CCDC185 SPOCK1 NEB EMC2 MYO9A IER5L KIAA1217 CDK2AP2 IKZF3 FAM135A NME1 SNCA TPPP PRDM1 DYTN CCDC175
PTP4A1 DLG5 RAD51C KIFAP3 KAT2A PGK1 AMIGO1 GALNT9 STK25 PSD3 CEBPG PSMB5 TBR1 NR1H4 PIM3 LAMC2 BMP3 EDC4 C1orf162 ABCB6 SPN C4orf36 RPS19BP1 CATSPERZ GRB2
ZMYM2 MAP3K5 L3HYPDH CCDC125 SCAMP5 CTSG SYN2 LINGO1 UBE2D3 LACTB2 MTIF3 RAI14 YBX3 SNW1 BAK1 LYPD8 SYT6 NCK2 CRKL WDR19 ATP5MK SCN2A AGO3 PGAM5 USP43
TMC2 BOC TEDC1 ANXA7 H2AC15 ARHGAP25 PKP4 NAT10 GRIK3 ERCC1 MTA2 PGAM1 BBS1 VPS51 OSTM1 RTN4RL2 GNL2 EID1 SERINC1 SERINC2 STX7 MED13L PLCL2 DECR2 NXPH2
FABP3 IL17RE TNRC6B PAK6 ZMIZ2 SNX13 STYXL2 LGALS2 AP3M2 SENP6 CXorf66 TTC9B PBLD FRRS1L TOPORS ENTPD8 MORN1 P3H1 MBD2 PYGM KRT80 CSNK1A1 RANBP9 NPC1L1 METTL8
NEU3 WDR37 NDUFC2 TRMT1 GFRA2 NIPAL3 CLEC1A MAPK11 IPO5 WNT16 SLC1A2 BTBD10 RIC8A HOXA6 FXYD7 PFDN4 PUS7 ATL1 FAM117B HIGD1C E2F5 NHLH1 MADD ARID3B PCDHA6
CD36 HECTD4 PTK2 DSG3 CHRNG TEX44 ATF6 HDX GINS1 SPG7 CRYL1 FAM131B TANC2 RTL6 QRICH1 ANKRD33B VAPA CERCAM SMPD1 SCFD1 MTARC2 EPOR DOHH UBN1 KAT6A
SOCS3 NPR3 RGS12 MRO PPP2R2C PTHLH SLC30A8 ADRA1A C2orf69 DMAC1 ETV5 FOSB TYSND1 GSTM1 SLA SLC11A1 NLN RXFP1 ADAMTS16 MEOX2 HECW1 ARF1 PI15 SNX25 CDK5RAP3
NDST3 CCNJ DEPDC1 REG4 CPSF1 LIMCH1 NEK7 CSMD1 RAB1A GRM2 NFIX RBM18 TRIB1 GNB1 TRUB2 CPOX RAB39B OGFRL1 BANF2 BTAF1 HECW2 SLC43A3 SLC25A29 MYBL1 ANKS6
CXCL12 SSTR4 NFE2L1 PPP3R2 PODN BBLN C6orf62 TEX38 GPR176 TLE4 NDFIP2 HDAC4 NAT2 MGAT4B MTMR6 PPP3CB MAT2B CDH10 WDR91 FIRRM PRPSAP2 CD3G STRN4 CHEK2 ZNF597
ERBIN DIO1 BRAP AMT DUSP7 PUSL1 PIK3C2G LDLRAD4 FREM2 JADE2 FUBP3 ADCY2 PRPF40B UBQLN4 SEMA5B CHRNA2 KCNMB4 SEC11A SYT16 SORCS1 BRK1 ARPP19 CCDC28A IFRD1 CSDE1
CABP2 CD34 DUSP6 HIVEP3 CREBBP NEIL1 NRN1 RAD50 MYLK3 PNP UNC13A LRRC15 AQP8 OXR1 GRK3 CENPI STXBP5L HIVEP2 LACC1 NLGN1 JPT1 CRYBB3 PRDM4 ACTG1 FBXW4
EFNA4 ZNF292 DKKL1 BRME1 SCAI XRN1 FANCD2 PSMB10 SRPK1 DNAI1 SLC30A5 LSS RPE UTP18 BTBD8 CCL21 KLHL34 SNX2 PLA2G6 STARD3 TPD52 RTN3 TNFRSF8 RAB11B HS3ST2
KPLCE MTERF2 MTMR12 DHX16 ACP1 CXCL17 OR10J5 OXLD1 SLC25A16 MGA PLEKHM3 MTHFS MISO1 TAPT1 MYO1H UBA2 DUSP2 RBM45 ST8SIA5 CHD1L CLCN2 SERINC4 CAMK1G SQOR ADRA1D
OTUD4 PTPRN2 S100A3 HSP90AB1 C11orf68 LZTS3 CENPK MAF1 RELL1 MAP3K2 RNASEK MAP3K8 VPS13A SATB2 ICE2 CD72 SNRPD3 MOB3A GNPDA1 MCUR1 MARK2 ABHD13 GTF2H3 RTF2 SLC25A44
NAA40 PPT1

Low expression (546):
LPIN3, CPB1, SPRYD7, RLIG1, FGB, FGL2, FAM178B, LRCH4, FASLG, DHRS9, ABCB4, TTLL3, SELENOO, TRIM47, MYBPH, TMEM150B, ARL9, GHSR, CYP2S1, GJA8, BCL2L12, DMC1, PRRG4, PELI3, AOAH,
DMRT3, LIM2, IL24, ACOT4, TSR3, CARNS1, NOD2, DNAAF19, NIF3L1, CLDN10, ADGRE1, LCA5L, DPF3, ABHD11, CHIA, TMCO4, MANSC4, C5, CYSRT1, IRGM, ESRP2, SPON2, COX6B2, G6PC2, NUTF2,
RPL37, CPA1, SLC38A11, CYP4F12, DPAGT1, LRRC32, SERPINA5, FBLN5, C11orf86, GREB1, C3, SCGB3A2, AMDHD1, MMP19, CRACR2A, ADAMTSL4, ESYT3, ADGRG3, SLC22A8, B9D2, TAF4B, PHKB, MYO1F, HES6, HIPK4,
GLDN, RAN, OR51A7, DACH1, PALM2AKAP2, ROMO1, EPHA1, PRR16, CARD9, DENND1C, RABEP2, DQX1, CCDC177, KIFC1, DIS3L, JUND, RNF207, LIPI, ZNF35, PARP16, DCDC2, RENBP, TNFRSF21, H2BC7, MYBBP1A,
IGFBP1, TAS2R39, ZNF558, ERP27, ADGRV1, CDK5, PDE6D, WDR18, SLC7A6OS, S100A9, FKBP14, ADGRG2, GJA3, PEG10, TRDN, HTR3B, CYSLTR1, DNLZ, GPX1, LAMA1, LDOC1, SLC26A6, CITED1, FILIP1L, SLFNL1,
CRTAP, NEU2, GPAM, ALKBH5, PSKH1, LRRN4, TPRG1L, CMTM3, SMOC1, APBB1, CANT1, WDR38, WDR5B, KNL1, RGS1, GP6, ASPH, CNTD1, CCR3, SPMIP3, EGFLAM, SASH3, C5AR1, TKFC, CCNK,
GCKR, HERPUD1, DNAH10, TRAF3IP3, NAT1, TMEM221, TPP1, TMEM11, H2AZ2, FGD5, SEC16A, CARD19, CD70, ARHGAP22, SLC41A3, SCAPER, TSPAN9, MYDGF, KLHL15, SPMAP2L, OTOL1, NUP155, MMP23B, MCRIP2, BAZ2B,
MIP, ACKR5, GNG13, ADCY4, EPS15L1, GPATCH2, FEZF1, TXK, FBXO43, B3GNT5, PRELP, PROKR2, LYG1, IL7R, AGA, TIMM50, RSPO3, TMEM120B, GARIN1B, PLPP5, TSC22D1, EPB41L5, ENGASE, UNC13D, TNK1,
SCFD2, MS4A5, ANGPTL2, KANSL3, PLSCR5, COX10, SLC35G1, ATP1B2, ZNF780B, H1-2, SEPTIN6, FN1, OR6K2, TMEM218, PPP1R14D, OR51T1, FRMD4A, ZZZ3, CNPY1, SLCO4A1, LCP1, FGF1, BCL2A1, JAML, MUCL3,
NLRP5, MMRN2, ARID1A, DPPA5, PSAP, C5orf52, SLC29A1, METAP1D, CDH22, TMEM220, SLC12A3, ITIH2, NFAM1, FBXO16, MEX3A, PAPOLA, NCK1, UTS2R, PWWP3B, DUS1L, ETFRF1, CTSW, PSMD4, HLX, HIRIP3,
DSE, IKBKB, SOX21, ZNF202, E2F6, ICAM4, CD226, AGTR1, F2RL3, FBN1, PCTP, IFNB1, NFE2L2, SCN11A, CYP26A1, ELK3, ZNF358, RPL35A, ZNF383, GAL3ST4, LPIN1, MRGPRF, CCDC42, PRMT7, LHX4,
RBM47, UGP2, DLX3, DCAF15, MRPS5, ECE1, SPP2, NRSN2, TRIM24, MPZ, ARMH4, HBEGF, OR4C45, GJD3, UBE2F, MAPK14, DRAP1, CCKAR, TNS1, TNFSF13B, OR1M1, PLA2G4B, GINS4, BMP5, SPMIP9,
DBI, BIRC7, LIPE, MYH11, FBXW10, LIMK2, ANKRD2, APP, SPATA20, RAB7B, OAS1, FZD9, ID4, CELA1, TMC5, TMEM207, RRP36, CDHR1, ATP6V1B1, ISLR, BNIP5, ADGRF3, FIZ1, PCDHB16, TMEM147,
TRIOBP, RAB19, NEK4, AP1G1, HOMER3, AP5Z1, CPSF3, LRRC8E, SLC10A6, URGCP, ANKRD16, IL22RA1, IDO1, COL9A2, PTGIS, ACAP1, LEFTY1, ATAD2B, ALS2CL, ZBTB48, BEND7, FAM199X, BSG, GUCA1B, LRRC66,
PGAP4, APOA2, CMTM7, RPL12, CUX2, SLITRK6, PAM16, TTN, DNAJC5G, ABCC1, NSG1, CEP57L1, MEGF11, TOPBP1, LMBR1L, WDFY2, LRSAM1, DTX3L, CIAO1, FMOD, CHST6, ARRDC2, NSUN5, RYK, LIG1,
MSH4, IMMP2L, ZCWPW1, NMUR1, ATP5MC1, FBRS, ARHGAP9, GMIP, NFIA, ELMO3, IAPP, BCL2L10, TRIM26, EPHX1, NR1I3, C4orf51, NFX1, GFI1B, MARCHF8, EXOSC6, CTSK, KMT5C, MT-ND3, LIME1, CELSR1,
PAPSS2, CDK6, RTL4, SOCS6, CRYBB1, C6orf15, NLRX1, CD8B, MAP3K13, PLEK, IQSEC3, FLI1, PKP1, OOSP2, GPHB5, PBX2, SPRY1, LRRC52, KRT13, RNMT, CCDC70, CD19, PLTP, RSPO4, PAN2,
CFAP276, LOC100507656, C1QL4, HEPH, ARHGAP24, OR52D1, FSHB, HADHA, ZNF174, FZD5, NDST4, RBMS3, IRAK1, CALB2, GTF2I, CDT1, GPR119, CIDEB, TSSK3, CA14, PDE6B, MCM5, OTOP1, MBD1, CCDC137,
TBX19, ISL2, PTGIR, PPP1R14B, BCL7C, STYK1, MPZL2, ASAH1, NXPH4, PARP2, PKD1L3, ACTRT2, TFB1M, FIMP1, TOMM40L, RPS13, RAB37, EIF4G2, WDR31, TRH, P2RY13, HYAL2, SLC31A2, HSD3B2, CAVIN2,
DCPH1, DNAJC12, PDSS2, AIF1, GPLD1, TMC8, KRT25, CBY3, CDH17, VAMP8, SEZ6L2, ZNF235, CBR1, ARHGAP35, MBLAC2, TEX55, GLRA4, PRR5, UBLCP1, EDARADD, TYW1, CACHD1, C2CD4A, PGGT1B, HIC1,
ELOA, FBF1, CELA2A, EIF2AK2, SYVN1, RNF222, GPR151, SULT1B1, HSD3B1, NFATC4, TEX46, ANGPT1, GTSE1, RNASE6, PLA2G5, GBP4, TRAF2, MNS1, TMT1B, DPF2, PBRM1, SLC35E4, DDX25, CIZ1, ATP1A4,
HESX1, RTP1, PHF1, CAPN9, GHITM, TMC3, VARS2, SACK1H, VWA3B, TERF2IP, HDDC3, WDR11, RETN, RBM8A, EMP3, CNBD2, ALDH16A1, FAIM, TMEM108, BEST1, AIRE
